Gene list: Cerebellar Neoplasms
Species: Homo sapiens
Database: Enrichr library DisGeNET
Set type: genes associated with a disease
Resource: https://www.disgenet.org

Genes (15):
- BRAF (B-Raf proto-oncogene, serine/threonine kinase)
- BTG2 (BTG anti-proliferation factor 2)
- CHPT1 (choline phosphotransferase 1)
- DHDDS (dehydrodolichyl diphosphate synthase subunit)
- FGFR1 (fibroblast growth factor receptor 1)
- GLI1 (GLI family zinc finger 1)
- MXD3 (MAX dimerization protein 3)
- MYCN (MYCN proto-oncogene, bHLH transcription factor)
- NFKBIA (NFKB inhibitor alpha)
- NTRK2 (neurotrophic receptor tyrosine kinase 2)
- PTCH1 (patched 1)
- PTEN (phosphatase and tensin homolog)
- PTPN11 (protein tyrosine phosphatase non-receptor type 11)
- REST (RE1 silencing transcription factor)
- SMAD3 (SMAD family member 3)
